# complement activation, classical pathway

Organism: Homo sapiens
Source: Gene Ontology annotations
Aspect: biological process
Evidence codes: IBA biological aspect of ancestor; IDA direct assay; NAS non-traceable author statement; TAS traceable author statement

Any process involved in the activation of any of the steps of the classical pathway of the complement cascade which allows for the direct killing of microbes, the disposal of immune complexes, and the regulation of other immune processes.

Genes annotated directly (9):
- C1QA (complement C1q A chain): involved in, NAS PMID:11527969; IDA PMID:12847249; IDA PMID:19006321; IDA PMID:23650384; 7 more
- C1QB (complement C1q B chain): involved in, NAS PMID:11527969; IDA PMID:12847249; IDA PMID:19006321; IDA PMID:23650384; 7 more
- C1QC (complement C1q C chain): involved in, NAS PMID:11527969; IDA PMID:12847249; IDA PMID:19006321; IDA PMID:23650384; 7 more
- C1R (complement C1r): involved in, NAS PMID:11527969; IDA PMID:11673533; IDA PMID:17996945; IDA PMID:20178990; 6 more
- C1S (complement C1s): involved in, NAS PMID:11527969; IDA PMID:16169853; IDA PMID:22949645; IDA PMID:23650384; 9 more
- C2 (complement C2): involved in, IDA PMID:12878586; IDA PMID:18204047; IDA PMID:6611150; IDA PMID:6906228; 1 more
- C3 (complement C3): involved in, IDA PMID:12878586; IDA PMID:18204047; IDA PMID:3653927; IDA PMID:3874204; 3 more
- C4A (complement C4A (Chido/Rodgers blood group)): involved in, IDA PMID:11527969; IDA PMID:12878586; IDA PMID:16169853; IDA PMID:18204047; 5 more
- C5 (complement C5): involved in, IDA PMID:12878586

Genes annotated directly: involved in, IBA (8):
IGHD, IGHA2, IGHE, IGHG2, IGHA1, IGHG3, IGHG1, IGHG4

Complexes and other annotated entities (2):
- Complement C1 complex: involved in, NAS PMID:11527969
- Complement component C1q complex: involved in, IDA PMID:29449492

Identifier: GO:0006958
Synonyms: complement cascade, classical pathway
Parent terms: is a complement activation; part of humoral immune response mediated by circulating immunoglobulin
